# Epithelial cell, Biliary tract, Cholangiocarcinoma

Organism: Homo sapiens
Source: CellMarker 2.0
Tissue: Biliary tract
Condition: Cholangiocarcinoma

Marker genes (7):
- BAP1 (BRCA1 associated deubiquitinase 1): review (PMID 32606456)
- MUC5AC (mucin 5AC, oligomeric mucus/gel-forming): review (PMID 32606456)
- MUC6 (mucin 6, oligomeric mucus/gel-forming (gene/pseudogene)): review (PMID 32606456)
- N-cadherin: review (PMID 32606456)
- NCAM1 (neural cell adhesion molecule 1): reported as NCAM; review (PMID 32606456)
- S100P (S100 calcium binding protein P): review (PMID 32606456)
- SMAD4 (SMAD family member 4): review (PMID 32606456)

Cell Ontology: CL:0000066
Papers: Cholangiocarcinoma 2020: the next horizon in mechanisms and management. Nature reviews. Gastroenterology & hepatology 2020 (PMID 32606456)
